Gene list: hair cell differentiation
Species: Homo sapiens
Database: Harmonizome dataset GO Biological Process Annotations 2023
Description: The process in which a relatively unspecialized cell acquires specialized features of a hair cell. (Gene Ontology, GO_0035315)
Link: http://amigo.geneontology.org/amigo/term/GO_0035315
Set type: biological process
Association: gene-biological process associations from curated gene annotations
Measurement: association by literature curation

Genes (8):
CTNNB1 ERCC2 ERCC3 MYO6 PITX2 SPINK5 USH1C USH2A
